H3K27me3 Skeletal Muscle
Homo sapiens, Enrichr library Epigenomics Roadmap HM ChIP-seq

Set type: genes marked by a histone modification in a cell type, from ChIP-seq
Resource: http://www.roadmapepigenomics.org/

Genes (908):
ABCB4, ACADL, ACER1, ACP5, ACSBG1, ACVRL1, ACY3, ADAM33, ADAM8, ADAMTS12, ADAMTS16, ADAMTS19, ADAMTS5, ADAMTSL2, ADAMTSL3, ADCY2, ADCY3, ADCY4, ADORA2B, ADRA2B, AEBP1, AFP, AGPAT4, AGTR1, AGXT,
AHCY, AHR, AIFM3, AKR7A2, AKR7A3, AKR7L, AMPD3, AMPH, ANKLE1, ANKRD33, ANKRD33B, ANO7, ANPEP, ANXA3, AOC3, APCS, AQP5, AQP8, ARAP2, ARHGAP44, ARHGEF26, ARMC3, ASB18, ASPHD1, ASTN2,
ASXL3, ATP1A3, ATP6V0A4, ATRNL1, AZGP1, B3GAT1, B3GNT4, B4GALNT4, BAIAP2L1, BAMBI, BANF2, BANK1, BATF, BCL2L10, BCL2L14, BCL6B, BDKRB2, BEST2, BEX1, BEX2, BHLHE22, BMP8A, BMP8B, BMPER, BNC2,
BRS3, BRSK1, BTC, BTG4, C1QL1, C1QL3, C2CD4C, CACNA1A, CACNA1S, CACNB4, CADPS, CADPS2, CALCA, CALCR, CAPN8, CAPSL, CARD9, CASKIN1, CBLN2, CBR3, CCDC78, CCDC80, CCDC85A, CCDC88C, CCKBR,
CCL20, CD164L2, CD177, CD207, CD24, CD248, CD34, CD3G, CD72, CDC27, CDC42EP1, CDCP1, CDH10, CDH12, CDH13, CDH16, CDH18, CDH3, CDH8, CDHR5, CDO1, CDRT4, CER1, CERS1, CERS3,
CHAD, CHDH, CHN1, CHRD, CHRM2, CHRM4, CHRNG, CHST4, CHST9, CIMAP1B, CIZ1, CKB, CKM, CLCNKA, CLCNKB, CLDN11, CLDN18, CLDN3, CLDN4, CLDN9, CLEC12B, CLEC1A, CLEC4D, CLEC4G, CLIC3,
CLIP3, CLK3, CLVS1, CMA1, CNFN, CNN1, CNTN1, CNTN4, CNTN5, CNTN6, CNTNAP2, COCH, COL11A1, COL12A1, COL14A1, COL16A1, COL19A1, COL24A1, COL4A3, COL4A4, COL6A3, COL6A5, COL9A2, COLEC12, CORT,
COX4I2, COXFA4L2, CPA3, CPE, CPVL, CREB3L3, CRHBP, CRNN, CRTAM, CRYGN, CSH1, CSH2, CSHL1, CSMD1, CSMD2, CSPG4, CST6, CTAGE1, CTAGE15, CTAGE4, CTAGE6, CTAGE8, CTAGE9, CTHRC1, CTNND2,
CXCL1, CXCL2, CXCL3, CXCR1, CXCR4, CYGB, CYP19A1, CYP1B1, CYP2S1, CYYR1, DAB2, DCAF12L1, DCAF12L2, DCC, DCHS1, DEFB126, DEFB128, DES, DGKI, DHDH, DKK2, DLEC1, DMRTA1, DNAH6, DNAH9,
DNAJB8, DNASE1L2, DOC2B, DOC2GP, DOCK1, DOCK10, DOK7, DPF3, DPP6, DPYSL3, DRC2, DRD3, DSC3, DUOX2, DUOXA2, DUSP2, DUSP6, DUSP9, DYRK4, EDDM3A, EDDM3B, EDN1, EDNRA, EFCAB10, EFCAB3,
EFHD2, EGFL7, ELAVL3, ELK3, ELMOD1, ELOVL4, ELOVL7, EMB, EMID1, ENDOU, ENO2, ENPP6, EPHB4, EPN3, ERBB3, ESYT3, ETV4, EVC2, EXOC3L4, F11R, F2R, F2RL1, FADS6, FAM131B, FAM135B,
FAM181B, FAM184B, FAM20A, FBLIM1, FBXO16, FBXO17, FCGBP, FCGR3A, FCGR3B, FCRL3, FCRL5, FEZF1, FFAR2, FGF10, FGF12, FGF20, FGR, FOLR2, FOLR3, FOXC1, FOXG1, FOXL2, FRAS1, FREM1, FREM3,
FRMD4B, FRMPD1, FRMPD4, FRZB, FUT9, FYN, FZD6, GABRA4, GABRG2, GABRG3, GABRQ, GAD1, GADL1, GAL3ST3, GAL3ST4, GALNT3, GAS7, GATA3, GCK, GCKR, GCM2, GDF1, GFRA3, GH1, GH2,
GHRH, GLB1L3, GLDC, GLI2, GLP2R, GLT8D2, GNA14, GNAS-AS1, GPC3, GPC6, GPM6B, GPR101, GPR143, GPR158, GPR162, GPR179, GPR26, GRIA1, GRIA3, GRID2, GRIN2D, GRIN3B, GRM1, GRM6, GRP,
GSC, GSTA1, GSTA2, GSTA3, GSTA5, GUCA2A, GVINP1, HAGHL, HAMP, HAPLN1, HAPLN3, HAS2, HBA1, HBA2, HCAR2, HCAR3, HCN1, HDAC9, HECW1, HEPACAM, HES7, HGF, HMGCLL1, HOXD8, HPCAL4,
HPGD, HR, HRH3, HS3ST1, HS3ST3B1, HSF4, HTR1B, HTR2C, HTR3B, HTRA3, IFITM10, IGF2-AS, IGF2BP2, IGLL1, IGLL5, IKBKE, IL17C, IL17RB, IL1R2, IL1RAPL1, IL1RAPL2, IL1RN, IL36A, IL36B, INPP5J,
INSM1, IQCF1, IQCF5, IQGAP2, IQSEC1, IRF6, ISL1, ITGA4, ITGA8, ITGB4, ITGB8, ITGBL1, ITK, JAKMIP2, KANK1, KCNA3, KCNA4, KCNAB1, KCNG3, KCNH8, KCNJ12, KCNJ18, KCNJ9, KCNK1, KCNK10,
KCNK3, KCNK9, KCNS2, KCNV1, KHDRBS2, KIAA1755, KIF4A, KIF4B, KIF7, KLB, KLHL1, KLK13, KRT15, KRT5, KRT75, KRT83, KRTAP2-1, KRTAP2-2, KRTAP2-3, KRTAP2-4, KRTAP5-10, KRTAP5-2, KRTAP5-7, KRTAP9-2, KRTAP9-3,
KRTAP9-4, KRTAP9-6, KRTAP9-7, KRTAP9-8, KRTAP9-9, L3MBTL1, L3MBTL4, LAMA4, LAMB1, LBX1, LCE1B, LCE1C, LCE1E, LCK, LCN10, LDB2, LDLR, LECT2, LHFPL3, LHFPL4, LMO1, LMOD1, LMTK1, LOX, LPAR2,
LPAR5, LRFN5, LRRC1, LRRC25, LRRC38, LRRC3B, LRRC4, LRRC4C, LRRC55, LTK, LUZP2, LY6E, LY75, LY75-CD302, LYN, LYPD5, MAB21L2, MAK, MALL, MAN1A1, MAP1B, MAP3K15, MAP3K9, MAP7D2, MAPK13,
MARK1, MAS1, MCAM, MCC, MCOLN2, MET, MEX3D, MFAP2, MFAP5, MIA2, MIAT, MICOS10-NBL1, MIR1-1, MIR1179, MIR139, MIR142, MIR181C, MIR181D, MIR34B, MIR34C, MIR377, MIR670, MME, MMP20, MMP24,
MMP28, MPEG1, MPPED2, MRGPRX2, MRGPRX3, MT1X, MT2A, MUC6, MYADM, MYBL2, MYCN, MYH11, MYH6, MYH7, MYO15B, MYO7A, MYOCD, N4BP3, NAALAD2, NALCN, NANOG, NANOGP1, NANOGP8, NANOS2, NBL1,
NCAM2, NCCRP1, NCR1, NDST3, NEBL, NEUROD6, NFE2, NID1, NID2, NINL, NIPAL4, NKPD1, NKX1-2, NKX2-8, NLGN4X, NLGN4Y, NLRC3, NLRP6, NMBR, NMNAT2, NMU, NMUR1, NOG, NOS1, NOTUM,
NOX3, NPFFR2, NPNT, NPW, NPY, NPY2R, NR0B1, NR1H4, NRP2, NRXN1, NSUN7, NUP62CL, NXPH1, OCA2, OLFM3, OLFML2B, OLIG3, OPN4, OPRK1, OPRM1, OPTC, OR10G3, OR10P1, OR10T2, OR1A1,
OR1A2, OR1D2, OR1D4, OR1D5, OR2K2, OR51D1, OR51G1, OR52L1, OR52L2P, OR5AU1, OR6B2, OR6B3, OR6C2, OR7G3, OXR1, P2RY1, PABPC1, PABPC3, PALM3, PAMR1, PAWR, PAX4, PCDH10, PCDH17, PCDH18,
PCDH20, PCDHAC1, PCDHB1, PCDHB11, PCDHB12, PCDHB13, PCDHB14, PCDHB8, PCDHGA11, PCDHGB4, PCSK2, PDE1C, PDGFRA, PDZRN4, PF4, PF4V1, PGBD5, PGR, PHLDA2, PHYHIPL, PIK3AP1, PIK3R6, PIP5K1B, PIRT, PITPNM3,
PKD1L2, PKP2, PKP3, PLA2G2E, PLA2G4D, PLA2G7, PLAGL1, PLEKHG1, PLIN4, PLXDC2, PLXNC1, PNPLA1, PODN, POMC, POPDC3, POU2AF1, PPARG, PPBP, PPFIA2, PPP1R36, PRDM14, PRELP, PREX1, PRKAA2, PRKCH,
PRKCQ, PRLH, PRM2, PRR16, PRRX1, PTCHD3, PTGER1, PTH, PTK7, PTN, PTPRE, PTPRN2, PTPRT, PVALB, RAB27B, RAC3, RADIL, RASL10A, RASL11B, RASSF6, RBPMS2, RETN, RFX6, RGL3, RGS11,
RGS7BP, RHOBTB1, RHOH, RHOJ, RHOV, RIPPLY2, RIT2, RNASE12, RNF150, RNF212, ROBO2, ROR2, RPH3AL, RPRM, RRM2, RSPH6A, RTBDN, RYR1, S100A9, S1PR1, SAA4, SACK1C, SALL4, SAMD12, SAMD5,
SCGB1C1, SCGB1C2, SCGB3A2, SCIN, SCML4, SCNN1B, SCRN1, SDC1, SEC14L2, SEC14L4, SEMA3F, SERPINE1, SEZ6L2, SFRP2, SFRP4, SFTPA1, SFTPA2, SGCZ, SH3BP1, SH3GL3, SH3RF2, SHCBP1L, SHISA2, SIGLEC10, SIGLEC11,
SIGLEC16, SIM1, SKOR1, SLC16A10, SLC16A12, SLC22A3, SLC24A2, SLC24A3, SLC25A48, SLC26A8, SLC27A2, SLC27A6, SLC29A2, SLC2A2, SLC34A3, SLC38A1, SLC44A5, SLC46A2, SLC4A11, SLC5A4, SLC5A7, SLC5A8, SLC6A7, SLC7A14, SLC7A8,
SLC9A2, SLC9A4, SLCO2A1, SLFN12, SLFN12L, SLITRK1, SMAGP, SMPDL3B, SNAI2, SNAI3, SNAP25, SNCA, SNCG, SNX16, SNX31, SORCS2, SOSTDC1, SOWAHB, SOWAHD, SOX3, SP5, SP8, SP9, SPACA1, SPATA19,
SPATC1, SPECC1, SPHKAP, SPINK1, SPINK2, SPOCK2, SPSB4, SPTB, SRC, SRY, SST, SSTR4, ST8SIA2, ST8SIA5, ST8SIA6, STAC, STC1, STEAP4, STK32B, STYK1, SUSD1, SV2A, SVEP1, SYNGR3, SYNPR,
SYT10, SYT14, SYT7, TAAR6, TAAR8, TACC1, TACR3, TAS2R60, TBL1X, TBL1Y, TBX2, TCEAL5, TCF24, TCF7, TECTB, TEKT2, TEX15, TF, TFAP2D, TFAP2E, TGFBI, THBS4, THSD1, TINAGL1, TLL1,
TLR2, TM6SF1, TM6SF2, TMC3, TMC4, TMC5, TMC6, TMEM130, TMEM145, TMEM63C, TMPRSS7, TNFRSF13B, TNFRSF18, TNFRSF19, TNK1, TNP2, TPBG, TPST1, TREH, TRHDE, TRIB3, TRIM58, TRPA1, TRPC5, TRPC6,
TRPM1, TRPM3, TRPM6, TSSK1A, TSSK1B, TTC39A, TUBB3, TUBB4A, TUSC3, UCMA, UCN, UGT1A3, UGT1A4, UGT1A5, UGT3A1, UGT3A2, UNC13A, UNC5D, UNC80, UST, VCAN, VIL1, VWA2, WDR54, WFDC5,
WFDC9, WIF1, WNK2, WNT3A, ZNF385B, ZNF483, ZNF831, ZSWIM2
